GO term: glutathione peroxidase activity
Species: Xenopus laevis
Database: Gene Ontology annotations
Description: Catalysis of the reaction: 2 glutathione + H2O2 = oxidized glutathione + 2 H2O.
Identifier: GO:0004602
Parent terms: is a peroxidase activity
Aspect: molecular function
Evidence codes: IEA electronic annotation

Genes annotated directly: enables, IEA (9):
- gpx3.S (glutathione peroxidase 3 S homeolog)
- gstk1.L (glutathione S-transferase kappa 1 L homeolog)
- gstk1.S (glutathione S-transferase kappa 1 S homeolog)
- gpx3.L (glutathione peroxidase 3 L homeolog)
- gpx8.L (glutathione peroxidase 8 (putative) L homeolog)
- gpx7.S (glutathione peroxidase 7 S homeolog)
- gpx8.S (glutathione peroxidase 8 (putative) S homeolog)
- gpx7.L (glutathione peroxidase 7 L homeolog)
- gpx1.L (glutathione peroxidase 1 L homeolog)
